Compounds and their targets, DGIdb
Organism: Homo sapiens

C1 ESTERASE INHIBITOR: SERPING1 (TTD, TdgClinicalTrial); C1S (TTD)
RECOMBINANT HUMAN C1 ESTERASE INHIBITOR: SERPING1 (TdgClinicalTrial)
MONOCLONAL ANTIBODY 11D10: SERPINH1 (NCI)
Benzanilide compound 1: SETD2 (TTD)
Benzanilide compound 2: SETD2 (TTD)
Cyclic octapeptide derivative 1: SETD2 (TTD)
PMID26882240-Compound-32: SETD2 (TTD)
PMID26882240-Compound-6: SETD2 (TTD)
PMID26882240-Compound-7: SETD2 (TTD)
Steroid derivative 1: SETD2 (TTD)
Steroid derivative 3: SETD2 (TTD)
2,2-dimethylbenzopyran derivative 1: SETD2 (TTD)
Aryl methoxyacrylate derivative 2: SETD2 (TTD)
Benzene sulfonamide derivative 8: SETD2 (TTD)
Imidazo [1,2-a]pyridine compound 1: SETD2 (TTD)
Oligooxopiperazine derivative 1: SETD2 (TTD)
Peptidomimetic analog 7: SETD2 (TTD)
PMID26882240-Compound-14: SETD2 (TTD)
PMID26882240-Compound-2: SETD2 (TTD)
PMID26882240-Compound-8: SETD2 (TTD)
Tlouidine sulfonamide derivative 1: SETD2 (TTD)
2,2-dimethylbenzopyran derivative 3: SETD2 (TTD)
Aryl methoxyacrylate derivative 1: SETD2 (TTD)
Matairesinol derivative 1: SETD2 (TTD)
PMID26882240-Compound-15: SETD2 (TTD)
Steroid derivative 4: SETD2 (TTD)
2,2-dimethylbenzopyran derivative 2: SETD2 (TTD)
PMID26882240-Compound-3: SETD2 (TTD)
PMID26882240-Compound-4: SETD2 (TTD)
Steroid derivative 2: SETD2 (TTD)
Triptolidenol analog 1: SETD2 (TTD)
Alkaloid derivative 4: SETD2 (TTD)
Aromatic and heteroaryl compound 1: SETD2 (TTD)
Aryl carbamate analog 1: SETD2 (TTD)
SINEFUNGIN: SETD7 (DTC)
EOSIN: SETD7 (DTC); PRMT1 (DTC); CARM1 (DTC)
(R)-PFI-2: SETD7 (inhibitor; GuideToPharmacology)
PLA D: SF3B3 (DTC)
PLADIENOLIDE B: SF3B3 (DTC)
VITAMIN A PALMITATE: SFTPA1 (NCI); RBP3 (NCI); IL6 (NCI)
